# multivesicular body-lysosome fusion

Organism: Mus musculus
Source: Gene Ontology annotations
Aspect: biological process
Evidence codes: IEA electronic annotation; IMP mutant phenotype; NAS non-traceable author statement; TAS traceable author statement

The organelle membrane fusion process in which the membrane of a multivesicular body fuses with a lysosome to create a hybrid organelle.

Genes annotated directly (12):
- Chmp1a (charged multivesicular body protein 1A): involved in, NAS PMID:16505166
- Chmp1b (charged multivesicular body protein 1B): involved in, NAS PMID:16505166
- Chmp1b2 (charged multivesicular body protein 1B2): involved in, NAS PMID:16505166
- Chmp2a (charged multivesicular body protein 2A): involved in, NAS PMID:16505166
- Chmp2b (charged multivesicular body protein 2B): involved in, NAS PMID:16505166
- Chmp3 (charged multivesicular body protein 3): involved in, NAS PMID:16505166; IEA
- Chmp4b (charged multivesicular body protein 4B): involved in, NAS PMID:16505166
- Chmp4c (charged multivesicular body protein 4C): involved in, NAS PMID:16505166
- Chmp5 (charged multivesicular body protein 5): involved in, NAS PMID:16505166; TAS PMID:21118109
- Chmp6 (charged multivesicular body protein 6): involved in, NAS PMID:16505166
- Chmp7 (charged multivesicular body protein 7): involved in, NAS PMID:16505166
- Rufy4 (RUN and FYVE domain containing 4): involved in, IMP PMID:38744829

Complexes and other annotated entities (2):
- ESCRT-III complex, variant Chmp1b1: involved in, NAS PMID:16505166
- ESCRT-III complex, variant Chmp1b2: involved in, NAS PMID:16505166

Identifier: GO:0061763
Synonyms: fusion of multivesicular body to lysosome; fusion of MVB to lysosome; MVB-lysosome fusion
Parent terms: is a vesicle fusion; is a lysosomal membrane organization; part of endosome to lysosome transport via multivesicular body sorting pathway
